# NR1D2 (nuclear receptor subfamily 1 group D member 2)

Organism: Homo sapiens
Source: DoRothEA, low-confidence levels D and E
Confidence scale: A (highest, curated) to E (lowest, predicted from motifs or co-expression)

Confidence E, positive mode of regulation (104):
CRELD2, GPRASP3, WASL, NEDD1, CRBN, DHX40, KLHL25, JMY, DBP, HLF, TBC1D23, ARHGAP12, ING3, ZC3H6, DENND5B, PCMTD1, NR3C1, GNAQ, AFTPH, PUM2, FBXL4, GMCL1, CFL1, RNF139, UBL3,
KIF13A, CDK2AP2, SMAD4, RRP9, ECE2, LYPLAL1, HERC5, MT1A, CEP68, KPNA5, SRM, NEK7, HSF2, FMR1, MRPL12, RAB33B, NR1D1, NCLN, PHF3, PLD6, ZFPM2, PTPN4, POLD2, RNF38, DENND1B,
KAT6B, ZNF420, MT2A, BHLHE41, KLHDC2, GAB1, LNX2, ZNF148, RNF13, EIF5A, LRP6, PPP2R5C, HSD17B10, ZZZ3, OXR1, BOP1, YIPF4, ARFRP1, CHD6, STX7, IFIT2, AEBP2, CPEB3, ZBTB44, MORC3,
PER3, NUP188, PITPNM1, DSTYK, FAM117B, WDR48, NPAS3, RBM43, SLC12A2, CIART, CREBL2, SH3RF1, ITPRID2, NR3C2, OTUD1, CREBRF, PDE5A, GRAMD2B, ZNF704, SLU7, CLASP2, KLF11, PLEKHA5, FOXJ2, TEF,
WDSUB1, SLC27A4, CHIC1, USP30
